PD227498
Homo sapiens, Probes & Drugs

Targets (7):
- TGR: biochemical pActivity 4.4
- HSF1 (heat shock transcription factor 1): cellular pActivity 5.98
- MITF (melanocyte inducing transcription factor): cellular pActivity 5.24
- HSP90AA1 (heat shock protein 90 alpha family class A member 1): biochemical pActivity 5.29
- F2 (coagulation factor II, thrombin): biochemical pActivity 7.05
- ALDH1A1 (aldehyde dehydrogenase 1 family member A1): biochemical pActivity 4.55
- RORC (RAR related orphan receptor C): biochemical pActivity 5.48
